Organism: Homo sapiens
Source: Enrichr library ARCHS4 TFs Coexp
Set type: genes whose expression correlates most with the named gene across public RNA-seq samples
Resource: http://amp.pharm.mssm.edu/archs4

Genes (299):
LY6D, POTEJ, SPTBN5, SACK1G, KRTAP5-7, ACAP3, KRTAP2-2, KRT28, JAG2, PSORS1C2, KRT32, LZTS2, PADI3, CARD18, RHPN1, SACK1C, LORICRIN, KRT33B, BP-2171C21.4, DGAT2, HIP1R, KRT39, KRT71, ESRP2, ATP8A2P1,
DCST2, KRTAP4-9, EME2, CLTB, KRT74, IL34, PPP1R13L, IRX6, LY6G6D, MTND2P31, CAPN8, LCE1B, GPRC5D, SLC27A4, CHRD, TNRC18, DNASE1L2, EPS8L2, RGL3, PLCG1, HOOK2, CMA1, KRTAP2-3, RPTN, NUMA1,
PNLIPRP3, SPRR4, D2HGDH, COL27A1, NECTIN1, KIFC2, ZBTB7B, EFNA3, S100A3, KRT14, KRTAP9-6, SBSN, RP11-269C4.1, SULT2B1, GATA3, KRTAP3-3, PSAPL1, IRX3, GSDMA, CD207, ZNF692, KMT2B, PILRB, PPP1R16A, CCNP,
CLSTN3, LAD1, AWAT1, PLEKHN1, KRT25, ANGPTL7, KRTAP9-8, KCNK7, HSPB1, KRTAP10-7, KRT27, BCAM, KRTAP3-2, GPR149, DLX3, SYMPK, CALML5, KRT77, OXCT2, DSG4, KRTAP5-4, HS3ST6, KRTAP19-1, PNPLA7, OR1F2P,
ALOX15B, RP11-99A14.1, CELSR2, KRTAP16-1, TINCR, KRTAP5-11, TMEM79, GPT2, CASZ1, KRT34, FABP9, B3GNT6, KRT86, CASP10, ATP6V1C2, KRTAP5-10, KRTAP9-7, AGPAT3, CDC42BPG, PLA2G2F, CWH43, BPIFC, TMEM175, KRTAP3-1, JUP,
PGGHG, CALML3, AC004231.7, KRTAP12-3, RAPGEFL1, KRTAP5-8, KRTAP10-10, CARD14, TSC2, NPDC1, RP11-561N12.5, KRT35, KRT80, MLPH, INPPL1, LAMA5, MAP3K6, RHOT1P1, ALDH3B2, SYCP2, KRT83, CYP4F22, TMEM184A, OLFM2, NPIPB3,
HSF4, ELMO3, ATP6V0A4, ZNF750, KRTAP26-1, ARHGEF37, PGLYRP3, HR, IDUA, EVPL, KRT73, IL17RE, ATN1, DGAT2L6, CERS3, OR13A1, KRT72, C15orf62, PRR36, TBC1D3L, LY6G6C, KRTAP9-4, PLXNB2, IVL, ANKRD30A,
CXCL14, VSIG8, SGSM2, GJB4, RARG, IFITM10, CIDEA, KRTAP11-1, MAPK8IP3, ENTPD2, ENDOU, KRT26, ARFGAP1, SCNN1D, ACADVL, PLA2G4F, CAPNS2, PM20D1, CERS4, KRTAP4-4, NXPH4, DMPK, RHBDF1, GGTLC2, ASPSCR1,
KRT82, B4GALNT4, SIN3B, GCK, CAMSAP3, ATP8B5P, SSH3, RP11-295K3.1, ANO9, ARHGAP40, MTA1, HOXC13, ZSWIM8, KRTAP7-1, SACK1H, MYH14, PRR9, KRTAP9-9, FOXN1, BICDL2, SLC2A4RG, KRTAP4-7, FA2H, RASSF7, LGALS7B,
ELOVL3, TMEM63C, CST6, KRTAP4-6, ANKRD20A11P, KDM4B, EPHX3, SH3GLB2, PLXNB1, DMKN, KRT75, AC234582.1, KRTAP1-1, KRTAP1-3, KRT6B, CEP170B, EPN3, TCHH, RHOV, KRT8P2, KIF12, MVD, KRT31, STMN4, KRTAP1-5,
KRT85, KRTAP4-12, KRT79, AADACL3, KRT33A, SREBF1, PGLYRP4, KRTAP4-8, SEMA3B, KRTAP2-1, CRACR2B, HID1, FADS2, IFFO2, RNF39, LCE1C, SPMAP2, ASPRV1, BARX2, LYPD3, SEC14L6, KRTAP9-2, B4GALNT3, KIF18B, LGALS7,
KRTAP9-3, MNMIP1, KRTAP5-2, GJB2, LMNTD2, KRTAP12-2, SCRIB, GJB6, AQP5, CDSN, ABCC11, TRIM29, ACSBG1, KRTAP4-1, CRAT, KRTAP4-3, EPS8L1, PKP1, ABCC12, TCHHL1, LLGL2, PKP3, LRRC15, AWAT2

Gene list: KRTAP5-1 human tf ARCHS4 coexpression
